Set: Abnormal Blastocyst Morphology MP:0004957
Species: Mus musculus
Database: Enrichr library MGI Mammalian Phenotype Level 4 2024
Set type: genes associated with a phenotype
Resource: http://www.informatics.jax.org/

Genes (23):
- Fgfr1 (fibroblast growth factor receptor 1)
- Nelfb (negative elongation factor complex member B)
- Rpl38 (ribosomal protein L38)
- Tpt1 (tumor protein, translationally-controlled 1)
- Mcm10 (minichromosome maintenance 10 replication initiation factor)
- Pikfyve (phosphoinositide kinase, FYVE type zinc finger containing)
- Med28 (mediator complex subunit 28)
- Racgap1 (Rac GTPase-activating protein 1)
- Actr3 (ARP3 actin-related protein 3)
- Espl1 (extra spindle pole bodies 1, separase)
- Snap23 (synaptosomal-associated protein 23)
- Ptpn11 (protein tyrosine phosphatase, non-receptor type 11)
- Fen1 (flap structure specific endonuclease 1)
- Gnl3 (guanine nucleotide binding protein nucleolar 3)
- C3 (complement component 3)
- Bub1b (BUB1B, mitotic checkpoint serine/threonine kinase)
- Tgs1 (trimethylguanosine synthase 1)
- Zc3h4 (zinc finger CCCH-type containing 4)
- Cdk1 (cyclin dependent kinase 1)
- Brk1 (BRICK1, SCAR/WAVE actin-nucleating complex subunit)
- Cdx2 (caudal type homeobox 2)
- Hspa5 (heat shock protein family A (Hsp70) member 5)
- Arpc3 (actin related protein 2/3 complex, subunit 3)
